Organism: Xenopus tropicalis
Source: Gene Ontology annotations
Aspect: molecular function
Evidence codes: IEA electronic annotation

Genes annotated directly (1):
- lpcat4 (lysophosphatidylcholine acyltransferase 4): enables, IEA

GO term: 1-alkylglycerophosphocholine O-acetyltransferase activity
Catalysis of the reaction: 1-alkyl-sn-glycero-3-phosphocholine + acetyl-CoA = 1-alkyl-2-acetyl-sn-glycero-3-phosphocholine + CoA.
Identifier: GO:0047192
Parent terms: is a O-acetyltransferase activity
